Relations of Homo sapiens TM2D1 in MSigDB transcription factor motif sets, through Pathway Commons

TM2D1 has its expression controlled by ELK1.